CLOCK (clock circadian regulator)
Homo sapiens, ChEA3 tissue library, colon

Content: genes co-expressed with the factor in samples of this tissue

Co-expressed genes (300):
FAT1, ASCC3, ZZZ3, BDP1, MGA, SLK, ZBED6, TRIM33, ARID2, UBE3A, CDC73, LRBA, NHLRC2, USP34, RIF1, PBRM1, CLDN20, ALMS1, PCM1, HSPD1P11, ATR, DICER1, CEP290, MYOF, MED13,
CRYZP1, TPR, INVS, RANBP2, MDN1, UBR5, MET, VPS26BP1, CSPP1, UBA6, NF1, CEP295, SMARCAD1, CDC42BPA, NAA25, RAB3GAP2, BRWD1, TASOR2, KRR1, PHIP, PHF3, ZNF644, WAPL, AHCTF1, NCKAP1,
MKLN1, ZMYM1, HECTD1, NECTIN3, CHD1, RAD50, AQR, INPP4B, ZFYVE16, SLF2, MIB1, CAND1, WDFY3, VWA8, LRP6, NAA15, G2E3, PIK3C2A, CARNMT1, KIF20B, RNF169, ATRX, ERCC6L2, BPTF, RASA1,
ACACA, ERCC6, VPS13A, PPP1R9A, ZNF460, BCLAF1, AFG2A, RP11-568G11.4, NFAT5, BRCA2, TNKS, NAA35, RC3H2, KNL1, RP11-174F8.1, RP11-797J4.1, TBL1XR1, SCAF8, UBR1, TATDN2P2, TGS1, ANKRD17, RP11-210N13.1, ZNF451, ZNF587B,
NSD1, TTC3, QSER1, AC002543.2, RP11-767L7.1, GPR180, HELLS, DCBLD2, HELZ, MTREX, PDS5A, AP3B1, SPICE1, ZNF407, TAS2R31, TRPM7, MYO9A, MED13L, RAD18, TAS2R18P, CPLANE1, CPSF6, SLC25A14P1, SACS, GPR22,
POLQ, BRAF, ARHGAP5, PDZD8, MTAP, DST, ZFYVE9, OTUD4, AC005042.2, SMC5, BIRC6, ZNG1A, UHMK1, ROCK2, KDM5A, TRIP12, TAS2R3, EDRF1, ASPH, U2SURP, NEMF, AP000769.1, RO60, GRIN2B, USP24,
ITPRID2, BRIP1, NBAS, TAS2R63P, CCSER2, ZMYM4, TAS2R43, SETX, ANKRD36C, BTAF1, MYCBP2, ICE1, NUTM2G, RP11-252I14.2, ZBTB41, LCORL, ERI1, HBS1L, MTND4P15, TAS2R46, IBTK, ANAPC1, MAP4K3, UTP20, TNPO1,
CEP192, TMEM33, TAS2R50, AC092881.1, EHBP1, TJP1, DDI2, SRBD1, RP11-5N19.3, SREK1, FSBP, CLASP1, ARHGAP12, PURA, RP11-506H20.2, RBM12B, TMEM161B, KIF24, KRR1P1, CBX5, MSH3, USP46, SENP6, RP11-317B17.4, PTAR1,
AC003989.4, ARAP2, GOLGA4, LARP1B, TLK2, REST, PPP3CA, FTH1P24, TAS2R30, ASPM, ZNF292, AASDH, PTPN11, ANKRD26, ARHGEF12, ZNF770, METTL21AP1, XPO4, ZCCHC4, SRMP2, SNX13, AP000866.1, ADAM10, ERVFRD-3, PHF20L1,
PSD3, MIS18BP1, PIGFP2, AC159540.14, DEPDC1, GAPVD1, CTD-2540L5.9, USP25, RAPGEF6, ANKRD61, KIF5B, RSF1, ZNF280C, AC096921.2, RP11-420K10.1, ZGRF1, INTS7, APBB2, MBNL2, ASH1L, KITLG, RP11-777B9.1, ATP13A3, RBM26, REV1,
ASB14, HAUS6, AP004290.1, RBM15, RAB11FIP2, MTND4P32, CEP350, UBN2, CNOT7, DNAJB14, ATAD5, ATAD1, SP3, PTPN13, PRR14L, PCNX1, EIF3A, ZNF484, SASS6, MAP4K5, ZNF207, RBM41, RBAK, MLH3, WRN,
AC069063.2, NFXL1, FANCM, ICE2, VIRMA, CENPE, IARS1, ANKRD36, ZNF782, SYT1, RP11-673D15.8, ZNF680, RB1CC1, THOC2, NANOGP5, CPAP, CENPC, LCOR, SLC4A7, ETAA1, DDX10, RP11-144O23.8, VTI1A, BLTP1, SMAD5
